natural killer cell differentiation
Homo sapiens, Gene Ontology annotations

The process in which a relatively unspecialized cell acquires the specialized features of a natural killer cell.

Identifier: GO:0001779
Synonyms: NK cell differentiation
Parent terms: is a lymphocyte differentiation; is a natural killer cell activation
Aspect: biological process
Evidence codes: IBA biological aspect of ancestor; IEA electronic annotation; IMP mutant phenotype; ISS sequence or structural similarity; TAS traceable author statement

Genes annotated directly (5):
- AXL (AXL receptor tyrosine kinase): involved in, IBA
- PIK3CD (phosphatidylinositol-4,5-bisphosphate 3-kinase catalytic subunit delta): involved in, TAS PMID:20940048
- PTPRC (protein tyrosine phosphatase receptor type C): involved in, ISS (occurs in small intestine; occurs in large intestine); IEA
- SLAMF1 (signaling lymphocytic activation molecule family member 1): involved in, IEA
- TOX (thymocyte selection associated high mobility group box): involved in, IMP PMID:21126536

Genes annotated directly: involved in, ISS; IEA (4):
- KAT7 (lysine acetyltransferase 7)
- NFIL3 (nuclear factor, interleukin 3 regulated)
- PBX1 (PBX homeobox 1)
- RABL3 (RAB, member of RAS oncogene family like 3)
